iModulon: YcjW iModulon
Species: Escherichia coli K-12 MG1655
Database: iModulonDB, dataset precise1k
Regulator: YcjW
Function: Carbohydrate transport and catabolism
Category: Uncharacterized
Overlap with the known regulon: precision 71%, recall 16%
Method: independent component analysis of an RNA expression compendium
Expression variance explained: 0.06%

Member genes:
- metQ (b0197): L-methionine/D-methionine ABC transporter membrane anchored binding protein [Inorganic ion transport and metabolism]
- ycjM (b1309): glucosylglycerate phosphorylase [Carbohydrate transport and metabolism]
- ycjN (b1310): putative ABC transporter periplasmic binding protein YcjN [Carbohydrate transport and metabolism]
- ycjO (b1311): putative ABC transporter membrane subunit YcjO [Inorganic ion transport and metabolism]
- ycjP (b1312): putative ABC transporter membrane subunit YcjP [Inorganic ion transport and metabolism]
- ycjQ (b1313): putative zinc-binding dehydrogenase YcjQ [Amino acid transport and metabolism]
- ycjR (b1314): putative ketohexose-3-epimerase YcjR [Carbohydrate transport and metabolism]
- ycjS (b1315): putative oxidoreductase YcjS [Function unknown]
- ycjT (b1316): kojibiose phosphorylase [Carbohydrate transport and metabolism]
- ycjU (b1317): beta-phosphoglucomutase [Function unknown]
- ycjV (b1318): putative ABC transporter ATP-binding protein YcjV [Inorganic ion transport and metabolism]
- ompG (b1319): outer membrane porin G [Cell wall/membrane/envelope biogenesis]
- ycjW (b1320): putative LacI-type DNA-binding transcriptional regulator YcjW [Transcription]
- ynfM (b1596): putative transporter YnfM [Amino acid transport and metabolism]
- menI (b1686): 1,4-dihydroxy-2-naphthoyl-CoA hydrolase [Secondary metabolites biosynthesis, transport, and catabolism]
- ydiJ (b1687): putative FAD-linked oxidoreductase [Energy production and conversion]
- ymjB (b4524): pseudo
